tRNA acetylation
Candida albicans SC5314, Gene Ontology annotations

The modification of tRNA structure by addition of an acetyl group to tRNA. An acetyl group is CH3CO-, derived from acetic [ethanoic] acid.

Identifier: GO:0051391
Parent terms: is a tRNA modification; is a RNA acetylation
Aspect: biological process
Evidence codes: IBA biological aspect of ancestor

Genes annotated directly (1):
- CAALFM_CR04240CA (ribosome biosynthesis protein): involved in, IBA
